Organism: Homo sapiens
Source: Enrichr library PheWeb 2019
Set type: genes mapped to variants associated with a trait
Resource: http://pheweb.sph.umich.edu/

Genes (18):
ATRN DTNBP1 FER NMUR2 SKA3 ROBO3 BBOX1 DDC TLX1 ZNF280D TXN COQ7 CCL26 KAZN MRPL57 GRB10 ASIC2 TMC7

Set: Spondylosis without myelopathy
